Organism: Mus musculus
Source: miEAA, NPInter mature

microRNAs (4):
- mmu-miR-10a-5p
- mmu-miR-10b-5p
- mmu-miR-339-5p
- mmu-miR-431-5p

microRNA set: NONMMUG042875
